# metallodipeptidase activity

Organism: Aspergillus nidulans FGSC A4
Source: Gene Ontology annotations
Aspect: molecular function
Evidence codes: IEA electronic annotation

Catalysis of the hydrolysis of a dipeptide by a mechanism in which water acts as a nucleophile, one or two metal ions hold the water molecule in place, and charged amino acid side chains are ligands for the metal ions.

Genes annotated directly (2):
- ANIA_03459 (metallodipeptidase): enables, IEA
- ANIA_00224 (dipeptidase): enables, IEA

Identifier: GO:0070573
Synonyms: metallo-exo-dipeptidase activity; metalloexodipeptidase activity
Parent terms: is a metalloexopeptidase activity; is a dipeptidase activity
